Gene list: reversal
Species: Homo sapiens
Database: Harmonizome dataset GeneRIF Biological Term Annotations
Set type: biological term
Association: gene-biological term associations from literature-supported statements describing functions of genes
Measurement: association by literature curation

Genes (112):
- BRD2 (bromodomain containing 2)
- SOX9 (SRY-box transcription factor 9)
- RELN (reelin)
- SLC8A1 (solute carrier family 8 member A1)
- GSTP1 (glutathione S-transferase pi 1)
- KLK6 (kallikrein related peptidase 6)
- RAP1A (RAP1A, member of RAS oncogene family)
- IL1RN (interleukin 1 receptor antagonist)
- SNCA (synuclein alpha)
- MLH1 (mutL homolog 1)
- FCER1A (Fc epsilon receptor Ia)
- ADRB1 (adrenoceptor beta 1)
- RUNX1 (RUNX family transcription factor 1)
- SERPINB5 (serpin family B member 5)
- FOXP3 (forkhead box P3)
- DRD4 (dopamine receptor D4)
- CHD7 (chromodomain helicase DNA binding protein 7)
- NR1H3 (nuclear receptor subfamily 1 group H member 3)
- PTGS2 (prostaglandin-endoperoxide synthase 2)
- GNRHR (gonadotropin releasing hormone receptor)
- SOX10 (SRY-box transcription factor 10)
- DRD2 (dopamine receptor D2)
- MAP3K7 (mitogen-activated protein kinase kinase kinase 7)
- KCNJ5 (potassium inwardly rectifying channel subfamily J member 5)
- PIK3CG (phosphatidylinositol-4,5-bisphosphate 3-kinase catalytic subunit gamma)
- RSPO1 (R-spondin 1)
- DGUOK (deoxyguanosine kinase)
- ABO (ABO, alpha 1-3-N-acetylgalactosaminyltransferase and alpha 1-3-galactosyltransferase)
- MUS81 (MUS81 structure-specific endonuclease subunit)
- PURA (purine rich element binding protein A)
- KLF5 (KLF transcription factor 5)
- RGS16 (regulator of G protein signaling 16)
- HAVCR2 (hepatitis A virus cellular receptor 2)
- FGFR1 (fibroblast growth factor receptor 1)
- ANGPT1 (angiopoietin 1)
- MCAM (melanoma cell adhesion molecule)
- PEA15 (proliferation and apoptosis adaptor protein 15)
- ALKBH2 (alkB homolog 2, alpha-ketoglutarate dependent dioxygenase)
- ABCB1 (ATP binding cassette subfamily B member 1)
- PPARG (peroxisome proliferator activated receptor gamma)
- CDH13 (cadherin 13)
- KL (klotho)
- FHIT (fragile histidine triad diadenosine triphosphatase)
- MAP3K4 (mitogen-activated protein kinase kinase kinase 4)
- TNF (tumor necrosis factor)
- ORAI1 (ORAI calcium release-activated calcium modulator 1)
- P2RY12 (purinergic receptor P2Y12)
- COMT (catechol-O-methyltransferase)
- PDCD1 (programmed cell death 1)
- RUNX1T1 (RUNX1 partner transcriptional co-repressor 1)
- DNAJB6 (DnaJ heat shock protein family (Hsp40) member B6)
- HLA-G (major histocompatibility complex, class I, G)
- NOTCH1 (notch receptor 1)
- E2F1 (E2F transcription factor 1)
- YY1 (YY1 transcription factor)
- TLR2 (toll like receptor 2)
- PDGFD (platelet derived growth factor D)
- MGMT (O-6-methylguanine-DNA methyltransferase)
- CDK4 (cyclin dependent kinase 4)
- IL24 (interleukin 24)
- KAT2B (lysine acetyltransferase 2B)
- SCUBE2 (signal peptide, CUB domain and EGF like domain containing 2)
- NPC2 (NPC intracellular cholesterol transporter 2)
- IFNG (interferon gamma)
- PROC (protein C, inactivator of coagulation factors Va and VIIIa)
- RALGDS (ral guanine nucleotide dissociation stimulator)
- AR (androgen receptor)
- CYP2J2 (cytochrome P450 family 2 subfamily J member 2)
- LRIG1 (leucine rich repeats and immunoglobulin like domains 1)
- SLC25A4 (solute carrier family 25 member 4)
- GH1 (growth hormone 1)
- NR0B1 (nuclear receptor subfamily 0 group B member 1)
- CFTR (CF transmembrane conductance regulator)
- APTX (aprataxin)
- PDE9A (phosphodiesterase 9A)
- TP53 (tumor protein p53)
- SRY (sex determining region Y)
- NFE2L2 (NFE2 like bZIP transcription factor 2)
- SLC4A1 (solute carrier family 4 member 1 (Diego blood group))
- FOXL2 (forkhead box L2)
- IFNA1 (interferon alpha 1)
- THBS1 (thrombospondin 1)
- GATA2 (GATA binding protein 2)
- ADORA2A (adenosine A2a receptor)
- CDK1 (cyclin dependent kinase 1)
- MKNK2 (MAPK interacting serine/threonine kinase 2)
- MECP2 (methyl-CpG binding protein 2)
- MIR429 (microRNA 429)
- IFNA2 (interferon alpha 2)
- GRK2 (G protein-coupled receptor kinase 2)
- IL21 (interleukin 21)
- CYTH3 (cytohesin 3)
- HDAC3 (histone deacetylase 3)
- STIM1 (stromal interaction molecule 1)
- AMHR2 (anti-Mullerian hormone receptor type 2)
- BIRC5 (baculoviral IAP repeat containing 5)
- HTT (huntingtin)
- HSD17B3 (hydroxysteroid 17-beta dehydrogenase 3)
- ACTA2 (actin alpha 2, smooth muscle)
- UGT2B7 (UDP glucuronosyltransferase family 2 member B7)
- SOX11 (SRY-box transcription factor 11)
- NDRG1 (N-myc downstream regulated 1)
- CDKN2B (cyclin dependent kinase inhibitor 2B)
- MKNK1 (MAPK interacting serine/threonine kinase 1)
- MIR200C (microRNA 200c)
- ALOX15 (arachidonate 15-lipoxygenase)
- GATA3 (GATA binding protein 3)
- SOX3 (SRY-box transcription factor 3)
- ADRB2 (adrenoceptor beta 2)
- PIK3CA (phosphatidylinositol-4,5-bisphosphate 3-kinase catalytic subunit alpha)
- CCND1 (cyclin D1)
- TUBA1B (tubulin alpha 1b)
